Organism: Rattus norvegicus
Source: Gene Ontology annotations
Aspect: molecular function
Evidence codes: IBA biological aspect of ancestor; IEA electronic annotation; ISO sequence orthology; ISS sequence or structural similarity

Genes annotated directly (3):
- Poglut1 (protein O-glucosyltransferase 1): enables, ISS; IBA; ISO
- Poglut2 (protein O-glucosyltransferase 2): enables, ISO
- Poglut3 (protein O-glucosyltransferase 3): enables, ISS; IEA; ISO

Further genes annotated to more specific terms (9):
Alg5 B3glct Epm2a Gyg1 Gys1 Gys2 Ugcg Uggt1 Uggt2

GO term: UDP-glucosyltransferase activity
Catalysis of the transfer of a glucosyl group from UDP-glucose to an acceptor molecule.
Identifier: GO:0035251
Parent terms: is a UDP-glycosyltransferase activity; is a glucosyltransferase activity
Child terms with annotated genes: UDP-glucose:glycoprotein glucosyltransferase activity (2); alpha-1,4-glucan glucosyltransferase (UDP-glucose donor) activity (3); dolichyl-phosphate beta-glucosyltransferase activity (1); ceramide glucosyltransferase activity (1); glycogenin glucosyltransferase activity (1); EGF-domain serine glucosyltransferase activity (3); O-fucosylpeptide 3-beta-glucosyltransferase activity (1)
